GOMF_CARBOXYLESTERASE_ACTIVITY
Homo sapiens, MSigDB 2026.2.Hs, GO molecular function

carboxylesterase activity

Exact source: GO:0106435

Members (12):
- TNFAIP6 (TNF alpha induced protein 6)
- OVCA2 (OVCA2 serine hydrolase domain containing)
- CES4A (carboxylesterase 4A)
- CEL (carboxyl ester lipase)
- ABHD2 (abhydrolase domain containing 2, acylglycerol lipase)
- CES5A (carboxylesterase 5A)
- FAAH (fatty acid amide hydrolase)
- CES1 (carboxylesterase 1)
- ALDH2 (aldehyde dehydrogenase 2 family member)
- CES3 (carboxylesterase 3)
- PNPLA4 (patatin like domain 4, phospholipase and triacylglycerol lipase)
- CES2 (carboxylesterase 2)
